Organism: Mus musculus
Source: Gene Ontology annotations
Aspect: biological process
Evidence codes: IBA biological aspect of ancestor; IEA electronic annotation; IMP mutant phenotype; ISO sequence orthology; ISS sequence or structural similarity; TAS traceable author statement

Genes annotated directly (8):
- Pfn1 (profilin 1): acts upstream of or within, TAS PMID:11274401
- Naa80 (N(alpha)-acetyltransferase 80, NatH catalytic subunit): involved in, ISS; IBA; IEA; ISO
- Arhgap35 (Rho GTPase activating protein 35): involved in, IMP PMID:26859289
- Swap70 (SWA-70 protein): involved in, IMP PMID:15542837
- Cit (citron): involved in, ISO
- Was (Wiskott-Aldrich syndrome): involved in, IEA; ISO
- Coro1a (coronin, actin binding protein 1A): acts upstream of or within, IMP (regulates actin polymerization or depolymerization) PMID:16902139
- Brk1 (BRICK1, SCAR/WAVE actin-nucleating complex subunit): involved in, IBA

Further genes annotated to more specific terms (147):
- Ccl21a (C-C motif chemokine ligand 21 (serine))
- Actn2 (actinin alpha 2)
- Vil1 (villin 1)
- Pdxp (pyridoxal (pyridoxine, vitamin B6) phosphatase)
- Pik3r2 (phosphoinositide-3-kinase regulatory subunit 2)
- Cttn (cortactin)
- Cyfip2 (cytoplasmic FMR1 interacting protein 2)
- Fchsd1 (FCH and double SH3 domains 1)
- Rac1 (Rac family small GTPase 1)
- Svil (supervillin)
- Twf2 (twinfilin actin binding protein 2)
- Kank1 (KN motif and ankyrin repeat domains 1)
- Kirrel1 (kirre like nephrin family adhesion molecule 1)
- Cyria (CYFIP related Rac1 interactor A)
- Tmod2 (tropomodulin 2)
- Slit2 (slit guidance ligand 2)
- Daam2 (dishevelled associated activator of morphogenesis 2)
- Hcls1 (hematopoietic cell specific Lyn substrate 1)
- Lmod3 (leiomodin 3 (fetal))
- Arpc5l (actin related protein 2/3 complex, subunit 5-like)
- Grb2 (growth factor receptor bound protein 2)
- Bbs4 (Bardet-Biedl syndrome 4)
- Snx9 (sorting nexin 9)
- Arhgap28 (Rho GTPase activating protein 28)
- Prkcd (protein kinase C, delta)
- Cdc42ep5 (CDC42 effector protein 5)
- Nckap1 (NCK-associated protein 1)
- Ccl24 (C-C motif chemokine ligand 24)
- Esam (endothelial cell-specific adhesion molecule)
- Ssh3 (slingshot protein phosphatase 3)
- Tmsb4x (thymosin, beta 4, X chromosome)
- Fchsd2 (FCH and double SH3 domains 2)
- Nphs1 (nephrosis 1, nephrin)
- Prex1 (phosphatidylinositol-3,4,5-trisphosphate-dependent Rac exchange factor 1)
- Vill (villin-like)
- Add1 (adducin 1)
- Baiap2l1 (BAI1-associated protein 2-like 1)
- Myadm (myeloid-associated differentiation marker)
- Cdc42ep4 (CDC42 effector protein 4)
- Mrtfa (myocardin related transcription factor A)
- Avil (advillin)
- Dlg1 (discs large MAGUK scaffold protein 1)
- Washc1 (WASH complex subunit 1)
- Abitram (actin binding transcription modulator)
- Gm14137 (predicted gene 14137)
- Flii (flightless I actin binding protein)
- Mtpn (myotrophin)
- Kank2 (KN motif and ankyrin repeat domains 2)
- Baiap2 (brain-specific angiogenesis inhibitor 1-associated protein 2)
- Add3 (adducin 3)
- Nck2 (non-catalytic region of tyrosine kinase adaptor protein 2)
- Cfl1 (cofilin 1, non-muscle)
- Cotl1 (coactosin like F-actin binding protein 1)
- Rasa1 (RAS p21 protein activator 1)
- Tpm1 (tropomyosin 1, alpha)
- Rdx (radixin)
- Ppp1r9a (protein phosphatase 1, regulatory subunit 9A)
- Shroom2 (shroom family member 2)
- Evl (Ena-vasodilator stimulated phosphoprotein)
- Ccl26 (C-C motif chemokine ligand 26)
- Arfgef1 (ARF guanine nucleotide exchange factor 1)
- Mkks (McKusick-Kaufman syndrome)
- Wdr1 (WD repeat domain 1)
- Lima1 (LIM domain and actin binding 1)
- Eps8 (EGFR pathway substrate 8)
- Vasp (vasodilator-stimulated phosphoprotein)
- Sema5a (sema domain, seven thrombospondin repeats (type 1 and type 1-like), transmembrane domain (TM) and short cytoplasmic domain, (semaphorin) 5A)
- Add2 (adducin 2)
- Cyfip1 (cytoplasmic FMR1 interacting protein 1)
- Cdc42ep3 (CDC42 effector protein 3)
- Plekhh2 (pleckstrin homology, MyTH4 and FERM domain containing H2)
- Ssh2 (slingshot protein phosphatase 2)
- Lats1 (large tumor suppressor)
- Capza1 (capping actin protein of muscle Z-line subunit alpha 1)
- Arf6 (ARF GTPase 6)
- Baiap2l2 (BAI1-associated protein 2-like 2)
- Gsn (gelsolin)
- Capn1 (calpain 1)
- Twf1 (twinfilin actin binding protein 1)
- Arhgap18 (Rho GTPase activating protein 18)
- Dbnl (drebrin-like)
- Mtor (mechanistic target of rapamycin kinase)
- Capg (capping actin protein, gelsolin like)
- Specc1l (sperm antigen with calponin homology and coiled-coil domains 1-like)
- Dbn1 (drebrin 1)
- Capza3 (capping actin protein of muscle Z-line subunit alpha 3)
- Ccl21b (C-C motif chemokine ligand 21B (leucine))
- Map3k1 (mitogen-activated protein kinase kinase kinase 1)
- Rhoa (ras homolog family member A)
- Capzb (capping actin protein of muscle Z-line subunit beta)
- Fer (FER tyrosine kinase)
- Myo1c (myosin IC)
- Carmil1 (capping protein regulator and myosin 1 linker 1)
- Pfn2 (profilin 2)
- Pfn3 (profilin 3)
- Sh3bp1 (SH3-domain binding protein 1)
- Pfn5 (profilin 5)
- Cracd (capping protein inhibiting regulator of actin)
- Pycard (PYD and CARD domain containing)
- Nck1 (non-catalytic region of tyrosine kinase adaptor protein 1)
- Rictor (RPTOR independent companion of MTOR, complex 2)
- Tlr2 (toll-like receptor 2)
- Tmod1 (tropomodulin 1)
- Fmn1 (formin 1)
- Pecam1 (platelet/endothelial cell adhesion molecule 1)
- Capza2 (capping actin protein of muscle Z-line subunit alpha 2)
- Alox15 (arachidonate 15-lipoxygenase)
- Ccl11 (C-C motif chemokine ligand 11)
- Fhod3 (formin homology 2 domain containing 3)
- Carmil2 (capping protein regulator and myosin 1 linker 2)
- Arpc2 (actin related protein 2/3 complex, subunit 2)
- Mlst8 (MTOR associated protein, LST8 homolog (S. cerevisiae))
- Kank3 (KN motif and ankyrin repeat domains 3)
- Bag4 (BCL2-associated athanogene 4)
- Icam1 (intercellular adhesion molecule 1)
- Cdc42ep1 (CDC42 effector protein 1)
- Bin1 (bridging integrator 1)
- Lmod2 (leiomodin 2 (cardiac))
- Eln (elastin)
- Clec2i (C-type lectin domain family 2, member i)
- Tmod4 (tropomodulin 4)
- Cyrib (CYFIP related Rac1 interactor B)
- Lmod1 (leiomodin 1 (smooth muscle))
- Ssh1 (slingshot protein phosphatase 1)
- Tmsb15b2 (thymosin beta 15b2)
- Prkce (protein kinase C, epsilon)
- F2rl1 (F2R like trypsin receptor 1)
- Arhgap40 (Rho GTPase activating protein 40)
- Cfl2 (cofilin 2, muscle)
- Arpc5 (actin related protein 2/3 complex, subunit 5)
- Scin (scinderin)
- Ptk2b (PTK2 protein tyrosine kinase 2 beta)
- Nckap1l (NCK associated protein 1 like)
- Actr3 (ARP3 actin-related protein 3)
- Hax1 (HCLS1 associated X-1)
- Capza1b (capping actin protein of muscle Z-line subunit alpha 1B)
- Cdc42ep2 (CDC42 effector protein 2)
- Gba2 (glucosidase beta 2)
- Tmod3 (tropomodulin 3)
- Pik3ca (phosphatidylinositol-4,5-bisphosphate 3-kinase catalytic subunit alpha)
- Pak3 (p21 (RAC1) activated kinase 3)
- Csf3 (colony stimulating factor 3 (granulocyte))
- Plek (pleckstrin)
- Kank4 (KN motif and ankyrin repeat domains 4)
- Hip1r (huntingtin interacting protein 1 related)
- Dstn (destrin)
- Plekhg2 (pleckstrin homology and RhoGEF domain containing G2)

GO term: regulation of actin polymerization or depolymerization
Any process that modulates the frequency, rate or extent of the assembly or disassembly of actin filaments by the addition or removal of actin monomers from a filament.
Identifier: GO:0008064
Parent terms: is a regulation of actin filament length; is a regulation of actin filament organization
Regulates: regulates actin polymerization or depolymerization
Child terms with annotated genes: regulation of actin filament polymerization (135); regulation of actin filament depolymerization (50)
